GO term: positive regulation of fever generation
Species: Sus scrofa
Database: Gene Ontology annotations
Description: Any process that activates or increases the frequency, rate, or extent of fever generation.
Identifier: GO:0031622
Synonyms: positive regulation of pyrexia; up regulation of fever; up-regulation of fever; upregulation of fever
Parent terms: is a positive regulation of acute inflammatory response; is a regulation of fever generation; is a positive regulation of heat generation
Regulates: positively regulates fever generation
Child terms with annotated genes: positive regulation of fever generation by positive regulation of prostaglandin secretion (2)
Aspect: biological process
Evidence codes: IEA electronic annotation

Genes annotated directly (2):
- TNF (tumor necrosis factor): involved in, IEA
- PTGS2 (prostaglandin-endoperoxide synthase 2): involved in, IEA

Further genes annotated to more specific terms (2):
TNFRSF11A, TNFSF11
